protein K11-linked ubiquitination
Candida albicans SC5314, Gene Ontology annotations

A protein ubiquitination process in which ubiquitin monomers are attached to a protein, and then ubiquitin polymers are formed by linkages between lysine residues at position 11 of the ubiquitin monomers. K11-linked polyubiquitination targets the substrate protein for degradation. The anaphase-promoting complex promotes the degradation of mitotic regulators by assembling K11-linked polyubiquitin chains.

Identifier: GO:0070979
Parent terms: is a protein polyubiquitination
Aspect: biological process
Evidence codes: IBA biological aspect of ancestor

Genes annotated directly: involved in, IBA (5):
- CAALFM_C107850CA (anaphase promoting complex subunit)
- CAALFM_C500060CA (anaphase promoting complex subunit 4)
- CAALFM_C405220CA (anaphase promoting complex subunit 5)
- APC1 (anaphase promoting complex subunit 1)
- CAALFM_C306810WA (anaphase promoting complex subunit 2)
